sexual reproduction
Gallus gallus, Gene Ontology annotations

A type of reproduction that combines the genetic material of two gametes (such as a sperm or egg cell or fungal spores). The gametes have an haploid genome (with a single set of chromosomes, the product of a meiotic division) and combines with one another to produce a zygote (diploid).

Identifier: GO:0019953
Parent terms: is a reproductive process
Child terms with annotated genes: gamete generation (204); mating (1); fertilization (48); meiotic cell cycle (116)
Aspect: biological process
Further genes annotated only to more specific terms: 310
Evidence codes: IMP mutant phenotype; TAS traceable author statement

Genes annotated directly (2):
- LITAF (lipopolysaccharide induced TNF factor): involved in, TAS PMID:18539728
- PCK1 (phosphoenolpyruvate carboxykinase 1): involved in, IMP PMID:14653465
